Disease: ocular albinism 1
Species: Homo sapiens
Database: Rat Genome Database disease ontology annotations
Description: An eye disease that is characterized by reduced pigmentation of the iris and the resulting impairment of visual acuity without significantly affecting the color of skin or hair and has material basis in mutation in the GPR143 gene that encodes segments of the melanosomes that stores melanin.
Identifier: DOID:0050633
Synonyms: Nettleship-Falls type ocular albinism; OA1; ocular albinism; Ocular Albinism Type 1; ocular albinism type I
Parent terms: is a Albinism
Child terms with annotated genes: ocular albinism with sensorineural deafness (1)
Evidence codes: EXP inferred from experiment; IAGP association of genotype and phenotype; ISS sequence or structural similarity

Genes annotated directly (13):
- SLC45A2 (solute carrier family 45 member 2): IAGP from ClinVar PMID:14961451
- OCA2 (OCA2 melanosomal transmembrane protein): IAGP from ClinVar PMID:12713581; IAGP from ClinVar PMID:23010199; IAGP from ClinVar PMID:23504663; 1 more
- RAB27A (RAB27A, member RAS oncogene family): IAGP from ClinVar PMID:10835631
- TYRP1 (tyrosinase related protein 1): IAGP from ClinVar PMID:25741868
- DCT (dopachrome tautomerase): IAGP from ClinVar PMID:25741868
- MTHFR (methylenetetrahydrofolate reductase): IAGP from ClinVar
- TTN (titin): IAGP from ClinVar PMID:25741868
- CHAMP1 (chromosome alignment maintaining phosphoprotein 1): IAGP from ClinVar
- SLC24A5 (solute carrier family 24 member 5): IAGP from ClinVar PMID:16199547; IAGP from ClinVar PMID:25741868; ISS from MouseDO
- TICAM1 (TIR domain containing adaptor molecule 1): IAGP from ClinVar PMID:25741868
- GPR143 (G protein-coupled receptor 143): EXP from CTD; IAGP from ClinVar; IAGP from OMIM; 7 more
- TYR (tyrosinase): IAGP from ClinVar PMID:13680365; IAGP from ClinVar PMID:19865097; IAGP from ClinVar PMID:25577957; 1 more
- FRMD7 (FERM domain containing 7): IAGP from ClinVar PMID:25741868

Further genes annotated to more specific terms (1):
MITF
